Factor: SRPK1 (SRSF protein kinase 1)
Species: Homo sapiens
Database: ChIP-Atlas target genes
Method: ChIP-seq peaks within 1 kb of the transcription start site, averaged over public experiments; at most 1,000 genes are listed

Genes ranked by mean peak score (104):
PRDX1, PTPN4, MAP2K2, RPS11, ASXL1, RBM15, ERCC6L2, KCNJ1, ARF3, MTRNR2L2, MTRNR2L8, ECHS1, MAPK14, PPP4R3B, SKA3, MRPL57, DENR, CDK12, MATR3, MARCHF7, NCAPG, ANKFY1, UHRF2, TIPIN, CDC5L,
SUPT5H, FZD6, PSMD5, ZBED11, DRC4, QRICH1, SLC25A11, RNF167, TTC23, LRRC28, NAA35, ETFA, HIBCH, BTBD10, TARDBP, TUBGCP5, PXMP2, POLE, ERGIC2, FSIP1, WDR27, C6orf120, ZCCHC14, CCDC77, TMEM18,
SLC15A4, FAM135A, TAS1R1, NOL9, AKAP11, PUF60, SNX5, MGME1, RPS19, TMEM245, ZFP91, LPXN, EIF5, EIF4A3, STXBP4, COX11, CFAP70, DNAJC27, PURA, ATAD3A, COASY, TMCO1, RICTOR, RCC1, IREB2,
SRCAP, LOC730183, TAOK1, DARS1, PBLD, HNRNPH3, XPC, LSM3, NANP, CCNC, TMSB4Y, FASTKD2, BANP, RPL10A, GPBP1, YOD1, PFKFB2, LYPD4, SMARCA5, MMS22L, HSPA4, NCOA4, SF1, CENPB, CDC25B,
LAMP1, KIN, ATP5F1C, LGR6
